Organism: Caenorhabditis elegans
Source: WormBase anatomy annotations

Genes expressed here (15):
- aldo-1 (Fructose-bisphosphate aldolase 1): WBPaper00038444
- dhs-21 (L-xylulose reductase): WBPaper00038308
- ifa-4 (Intermediate filament protein ifa-4): WBPaper00054672
- ins-15 (INSulin related): WBPaper00042184
- ins-3 (putative insulin-like peptide beta-type 3): WBPaper00042184
- lin-3 (EGF-like domain-containing protein;Protein lin-3): WBPaper00006370
- mlck-1 (Protein kinase domain-containing protein): WBPaper00054992
- oaz-1 (Ornithine decarboxylase antizyme): WBPaper00046884
- pezo-1 (Piezo-type mechanosensitive ion channel component 1): WBPaper00059759
- pxn-1 (Peroxidasin homolog pxn-1): WBPaper00046086
- sir-2.4 (NAD-dependent protein deacetylase sir-2.4): WBPaper00041610
- sma-1 (Spectrin beta chain): WBPaper00054984; WBPaper00066745 | partial, WBPaper00054984
- spc-1 (Spectrin alpha chain): WBPaper00054984
- unc-70 (Spectrin beta chain): WBPaper00054984
- zmp-2 (Matrix metalloproteinase-B): WBPaper00036427 | enriched, WBPaper00065841

Genes expressed here: enriched, WBPaper00065841 (199):
aat-4, abhd-14, acr-19, acr-23, acy-4, atln-2, B0207.10, ben-1, bkip-1, bra-1, C01G5.25, C02G6.1, C04C3.6, C10C6.7, C14B9.3, C17G10.7, C23H3.9, C30B5.6, C30G12.4, C48B4.3, cal-2, cars-2, CD4.1, CD4.10, cdh-1,
cdh-4, ceh-62, cha-1, chtb-1, cnd-1, cut-3, D1081.4, D2023.3, daam-1, daf-37, dct-15, deg-1, dgk-5, dgn-1, dhrr-1, dmsr-4, E02A10.7, egl-21, egl-23, egl-47, egl-6, epac-1, eva-1, F02E11.7, F07A5.4,
F08F3.1, F10C2.9, F13H6.5, F19C7.8, F31B12.3, F32D1.3, F35B12.10, F35C8.9, F36H9.7, F37A8.5, F40A3.4, F44F4.15, F45B8.12, F53A2.1, F53F8.6, F55C12.4, F57C9.6, F57H12.5, F59B2.8, flp-11, flp-19, flp-26, fmi-1, fmil-1, fozi-1,
frpr-10, frpr-14, frpr-3, glb-20, glb-23, glb-27, glr-1, gnrr-4, gnrr-7, gopc-1, gtnt-48, gur-4, hmr-1, hot-4, hsp-16.21, ilys-4, irk-1, jkk-1, K02D3.1, K02G10.15, K04A8.10, K06H7.1, kcnl-1, lgc-41, lin-11,
linc-104, lon-2, mca-2, mct-4, mec-12, mkk-4, mls-2, mltn-6, mltn-7, mod-1, ncam-1, nep-21, nlp-14, nlp-21, nlp-67, nlp-8, npr-1, npr-17, npr-18, npr-26, npr-42, npr-5, nssp-1, nssp-16, nssp-22,
nssp-30, nssp-34, nssp-43, nssp-48, nssp-68, nssp-73, nssp-81, nssp-87, ntr-2, pag-3, pbo-5, pbo-6, pept-3, plx-2, prdm-14, prmn-1, R05C11.4, R10E11.5, R12C12.10, rig-1, scd-2, sdpn-1, ser-4, shk-1, smvt-1,
snf-1, snt-2, snt-7, sol-1, spig-6, spp-24, sra-11, srab-14, srd-35, sri-62, sru-15, srx-45, ssr-2, stg-2, T01A4.9, T02D1.4, T02E1.8, T04F8.2, T05C1.1, T05C1.2, T06A10.106, T14B4.8, T19C3.3, T19H5.4, T24D5.2,
twk-40, twk-43, tyra-2, ugt-50, unc-30, unc-55, unc-77, W02C12.2, Y105C5B.1420, Y22D7AR.12, Y38A10A.2, Y39G8C.2, Y44A6C.2, Y44A6D.6, Y47A7.2, Y48C3A.5, Y51H7C.3, Y52B11A.4, Y57A10C.9, ZC581.9, zip-5, ZK669.5, ZK863.1, ztf-14

Further genes annotated to more specific terms (11):
let-7, lin-4, mir-240, mir-243, mir-246, mir-259, mir-53, mir-71, mir-786, mir-83, mir-84

Structure: spermathecal-uterine valve cell
A single syncytium cell of four nuclei makes a valve, connecting spermatheca and uterus of hermaphrodite gonad.
Identifier: WBbt:0008217
Parent terms: is a hermaphrodite somatic gonadal cell; is a syncytium
Child terms with annotated genes: anterior spermathecal-uterine valve cell (11); posterior spermathecal-uterine valve cell (11)
